Set: ACDC
Species: Homo sapiens
Database: Enrichr library Rare Diseases GeneRIF Gene Lists
Set type: genes associated with a disease
Resource: https://www.ncbi.nlm.nih.gov/gene/about-generif

Genes (19):
- ACE (angiotensin I converting enzyme)
- ADIPOQ (adiponectin, C1Q and collagen domain containing)
- ADRB1 (adrenoceptor beta 1)
- ADRB2 (adrenoceptor beta 2)
- AKAP10 (A-kinase anchoring protein 10)
- ALPL (alkaline phosphatase, biomineralization associated)
- CRP (C-reactive protein)
- F12 (coagulation factor XII)
- FABP2 (fatty acid binding protein 2)
- GJA4 (gap junction protein alpha 4)
- GP1BA (glycoprotein Ib platelet subunit alpha)
- KIF5A (kinesin family member 5A)
- MTHFR (methylenetetrahydrofolate reductase)
- NT5E (5'-nucleotidase ecto)
- PDX1 (pancreatic and duodenal homeobox 1)
- PON1 (paraoxonase 1)
- PPARG (peroxisome proliferator activated receptor gamma)
- SERPINC1 (serpin family C member 1)
- UTS2 (urotensin 2)
